Organism: Homo sapiens
Source: Gene Ontology annotations
Aspect: biological process
Evidence codes: IEA electronic annotation; ISS sequence or structural similarity

Genes annotated directly (4):
- ACVR1 (activin A receptor type 1): involved in, ISS (occurs in atrioventricular canal); IEA
- TGFBR2 (transforming growth factor beta receptor 2): involved in, ISS (occurs in atrioventricular canal); IEA
- GATA5 (GATA binding protein 5): involved in, ISS (part of aortic valve morphogenesis); IEA
- TGFB2 (transforming growth factor beta 2): involved in, ISS; IEA

GO term: endocardial cushion fusion
The cell-cell adhesion process of mesenchymal cardiac cushion cells that contributes to the process of cushion shaping.
Identifier: GO:0003274
Parent terms: is a cell adhesion involved in heart morphogenesis; is a cell-cell adhesion; part of endocardial cushion morphogenesis
